Decreased circulating glucose-6-phosphate dehydrogenase activity
Homo sapiens, Human Phenotype Ontology gene annotations

The activity of glucose-6-phosphate dehydrogenase in the blood circulation is below the lower limit of normal.

Identifier: HP:0410179
Synonyms: Decreased G6PD level in blood; Decreased glucose-6-phosphate dehydrogenase concentration; Decreased glucose-6-phosphate dehydrogenase level; Decreased glucose-6-phosphate dehydrogenase level in blood; Reduced glucose-6-phosphate dehydrogenase concentration; Reduced glucose-6-phosphate dehydrogenase level
Parent terms: is a Abnormal circulating glucose-6-phosphate dehydrogenase concentration

Genes with this phenotype in their diseases (2):
- CASK (calcium/calmodulin dependent serine protein kinase): anemia, nonspherocytic hemolytic, due to G6PD deficiency (OMIM:300908, 20/20)
- G6PD (glucose-6-phosphate dehydrogenase): anemia, nonspherocytic hemolytic, due to G6PD deficiency (OMIM:300908, 20/20)
